# glucose 6-phosphate:phosphate antiporter activity

Organism: Canis lupus familiaris
Source: Gene Ontology annotations
Aspect: molecular function
Evidence codes: IBA biological aspect of ancestor; IEA electronic annotation

Enables the transfer of a solute or solutes from one side of a membrane to the other according to the reaction: glucose 6-phosphate(out) + phosphate(in) = glucose 6-phosphate(in) + phosphate(out).

Genes annotated directly (3):
- SLC37A1 (solute carrier family 37 member 1): enables, IEA
- SLC37A2 (solute carrier family 37 member 2): enables, IEA; IBA
- SLC37A4 (solute carrier family 37 member 4): enables, IEA

Identifier: GO:0061513
Synonyms: glucose 6-phosphate:inorganic phosphate antiporter activity
Parent terms: is a glucose-6-phosphate transmembrane transporter activity; is a hexose-phosphate:phosphate antiporter activity
